# generalized epilepsy with febrile seizures plus, type 10

Organism: Homo sapiens
Source: GenCC gene-disease validity submissions

Genes (1):
- HCN1 (hyperpolarization activated cyclic nucleotide gated potassium channel 1): strong (autosomal dominant, Labcorp Genetics (formerly Invitae)) PMID:30351409; strong (autosomal dominant, PanelApp Australia) PMID:24747641 PMID:30351409

Identifier: MONDO:0032777
